Organism: Homo sapiens
Source: Harmonizome dataset Pathway Commons Protein-Protein Interactions
Set type: interacting protein
Association: protein-protein associations from low-throughput or high-throughput protein-protein interaction data
Measurement: association by data aggregation

Genes (1):
UBC

Gene list: PRELID1
PRELI domain containing 1. This gene encodes a member of the late embryogenesis abundant motif-containing protein family. The encoded protein is localized to mitochondria and may function as a cytoprotectant by regulating cell death and differentiation. Alternative splicing results in multiple transcript variants encoding different isoforms. Several related pseudogenes have been identified. [provided by RefSeq, Nov 2012] (NCBI Entrez Gene Database, 27166)
Link: http://www.ncbi.nlm.nih.gov/gene/27166
